GO term: hindlimb morphogenesis
Species: Xenopus tropicalis
Database: Gene Ontology annotations
Description: The process in which the anatomical structures of the hindlimb are generated and organized.
Identifier: GO:0035137
Parent terms: is a limb morphogenesis
Child terms with annotated genes: embryonic hindlimb morphogenesis (1)
Aspect: biological process
Evidence codes: ISS sequence or structural similarity

Genes annotated directly (1):
- tfap2b (transcription factor AP-2 beta): acts upstream of or within, ISS

Further genes annotated to more specific terms (1):
thra
